Gene list: PMC7803373-elife-59142-supp1.xlsx-Signaling By EGFR-REACTOME SIGNALIN BY CONSTITUTIVELY ACTIVE EGFR EGFR
Species: Homo sapiens
Database: Enrichr library Rummagene kinases
Study: PMC7803373
Set type: gene sets mined from supplementary tables of open-access papers
Resource: https://rummagene.com/

Genes (18):
CBL, CDC37, EGF, EGFR, GAB1, GRB2, HRAS, HSP90AA1, HSP90AA4P, KRAS, NRAS, PIK3CA, PIK3R1, PLCG1, RPS27A, SHC1, SOS1, UBA52
